Organism: Homo sapiens
Source: MSigDB 2026.2.Hs, Human Phenotype Ontology

Members (21):
- BHLHA9 (basic helix-loop-helix family member a9)
- BMP2 (bone morphogenetic protein 2)
- BMPR1B (bone morphogenetic protein receptor type 1B)
- COL2A1 (collagen type II alpha 1 chain)
- ERF (ETS2 repressor factor)
- FGFR2 (fibroblast growth factor receptor 2)
- FIG4 (FIG4 phosphoinositide 5-phosphatase)
- GDF5 (growth differentiation factor 5)
- HOXA13 (homeobox A13)
- HOXD13 (homeobox D13)
- IFT140 (intraflagellar transport 140)
- INTU (inturned planar cell polarity protein)
- KIF15 (kinesin family member 15)
- MIR140 (microRNA 140)
- MYCN (MYCN proto-oncogene, bHLH transcription factor)
- NSDHL (NAD(P) dependent 3-beta-hydroxysteroid dehydrogenase NSDHL)
- RUNX2 (RUNX family transcription factor 2)
- SRCAP (Snf2 related CREBBP activator protein)
- TBX5 (T-box transcription factor 5)
- TWIST1 (twist family bHLH transcription factor 1)
- ZRSR2 (zinc finger CCCH-type, RNA binding motif and serine/arginine rich 2)

Gene set: HP_ABNORMALITY_OF_THE_PHALANGES_OF_THE_2ND_FINGER
Abnormality of the phalanges of the 2nd finger. Abnormality of the phalanges of the 2nd (index) finger. [https://orcid.org/0000-0002-0736-9199]
Exact source: HP:0009541
